Organism: Homo sapiens
Source: Human Phenotype Ontology gene annotations

Genes with this phenotype in their diseases (2):
- ACTA1 (actin alpha 1, skeletal muscle): congenital myopathy 2a, typical, autosomal dominant (OMIM:161800)
- NEB (nebulin): nemaline myopathy 2 (OMIM:256030)

Phenotype: Late-onset distal muscle weakness
Identifier: HP:0003810
Parent terms: is a Distal muscle weakness
